Organism: Homo sapiens
Source: miEAA, GO Annotations indirect mature

microRNAs (1):
- hsa-miR-335-5p

microRNA set: positive regulation of reverse cholesterol transport (GO:1903064)
